Gene list: Abnormal Amino Acid Metabolism MP:0013242
Species: Mus musculus
Database: Enrichr library MGI Mammalian Phenotype Level 4 2024
Set type: genes associated with a phenotype
Resource: http://www.informatics.jax.org/

Genes (12):
Acsl6, Adsl, Aldh7a1, Bckdk, Gcdh, Gpt2, Haao, Kmo, Letm1, Mocos, Ndufa1, Nprl2
